Relations of Saccharomyces cerevisiae BUD13 in curated interaction databases, through Pathway Commons

BUD13 interacts with BUD31 (IntAct) [PMID 16554755]; CCR4 (BioGRID) [PMID 29158339]; PRP19 (IntAct/BioGRID) [PMID 11884590]; SSA1 (IntAct) [PMID 19536198]; XRN1 (IntAct) [PMID 11805837].
BUD13 is in a complex with BUD31 (IntAct) [PMID 14681455, 23742842]; CDC40 (IntAct) [PMID 14681455, 23742842]; CWC15 (IntAct) [PMID 14681455, 23742842]; CWC22 (IntAct) [PMID 14681455, 23742842]; CWC25 (IntAct) [PMID 14681455, 23742842]; CWC27 (IntAct) [PMID 14681455, 23742842]; ECM2 (IntAct) [PMID 14681455, 23742842]; ISY1 (IntAct) [PMID 14681455, 23742842]; MSL1 (IntAct) [PMID 11804584, 14681455, 19941820, 22762203, 23742842]; PRP19 (IntAct) [PMID 14681455, 23742842]; SLU7 (IntAct) [PMID 14681455, 23742842]; SPP2 (IntAct) [PMID 14681455, 23742842]; SYF2 (IntAct) [PMID 14681455, 23742842].